Organism: Schizosaccharomyces pombe
Source: PomBase single-locus phenotype annotations

Genes whose perturbation gives this phenotype (1):
- cpc2 (40S ribosomal protein RACK1): cpc2delta (deletion, reporter gene assay) PMID:10805744

Phenotype: normal transcription during nitrogen starvation
A cellular process phenotype in which transcription occurs to is normal (i.e. indistinguishable from wild type) in extent, timing, start or termination site, etc. when the cell is subject to nitrogen starvation. All genes, or a specific subset of genes, may be measured.
Identifier: FYPO:0005117
Synonyms: normal transcription during cellular response to nitrogen starvation; normal transcription during nitrogen depletion; normal transcription during nitrogen deprivation; normal transcription during nitrogen limitation; normal transcription in response to nitrogen starvation
Parent terms: is a normal transcription
